# fucokinase activity

Organism: Xenopus tropicalis
Source: Gene Ontology annotations
Aspect: molecular function
Evidence codes: IBA biological aspect of ancestor; IEA electronic annotation

Catalysis of the reaction: L-fucose + ATP = beta-L-fucose 1-phosphate + ADP + 2 H+.

Genes annotated directly (1):
- fcsk (fucose kinase): enables, IEA; IBA

Identifier: GO:0050201
Parent terms: is a kinase activity; is a phosphotransferase activity, alcohol group as acceptor
